ZNF708 (zinc finger protein 708)
Homo sapiens, ChEA3 tissue library, skin

Content: genes co-expressed with the factor in samples of this tissue

Co-expressed genes (300):
MED28, GCC2, TMEM67, CHST6, RNF125, ZNF714, ZNF253, CTD-2554C21.2, ZNF8, ZNF506, SCAI, ZNF101, ZBTB25, FAM227A, SLC24A2, ZNF850, HELB, EPC1, ZFP14, CACNG8, LRP2BP, ZNF674, ATCAY, CTCFL, RP5-849L7.1,
SSTR2, SHPRH, ACBD7, PTBP2, ZNF141, MCF2L2, OLA1P3, NIBAN3, SPIB, DRAXIN, TBC1D31, RP11-369K17.2, ZNF90, ZNF681, RPAIN, RP11-256K9.1, ZBTB8B, ZNF383, ZNF639, AC011225.1, RP11-478C1.8, ZNF626, FAM221A, PIEZO1P1, N4BP2L2,
ZNF844, ZNF431, PCDHA4, RP11-307A17.2, ZNF439, TPTE2P2, ZNF587, AKAP5, ZNF382, SLC60A2, RBM12B, ZNG1A, RHEX, SAG, ZNF788P, MDM4, PTGR2, ZNF519, EYS, AP004289.2, PNISR, TPTEP1, GALR1, HCAR1, TOGARAM2,
ZNF793, TMEM236, CEP43, C5AR2, ZNF154, AP4S1, PDE6A, NANOG, OPRD1, ZNF726, SCAND2P, ATP6V0A2, E2F5, LRCH3, NR5A2, ZNF169, ZNF724, FRRS1L, C2orf81, ZNF814, ABHD18, SFXN2, ZNF738, ADGRG2, SLC35E3,
SERPINA10, PDCL3P6, RPS6KA5, ZNF621, KIR3DX1, RRN3P1, CCDC90B, ZNF891, ZNF43, AC005752.10, PIAS2, CA5A, PTCHD1, MTX3, NPAP1, CATSPERG, POLR1HASP, IYD, YAF2, SPATA6L, AGO3, ACSM2B, ART3, SLC1A6, RIMKLA,
UBE2Q2P1, RP3-449O17.1, HACE1, ZNF665, IRAK1BP1, ZNF660, MBD5, ZNF121, JAKMIP2, RP5-1000K24.2, KRABD5, SLC14A2, NPFFR1, LAIR1, L2HGDH, RP11-169L17.3, SEPTIN14, PPP5D1P, ZNF556, FCAR, ZNF529, ZNF765, KIF6, ZC3H8, ABRAXAS1,
CCDC30, MPV17L, RP11-390G14.1, ZNF813, USP8, NDUFAF5, LRIG2, TMEM213, CDKL5, PCDHA9, SLC2A5, KBTBD12, ZNF675, FGF13, ZNF397, PKD1L2, CHRNA7, ZNF713, ZKSCAN3, RP11-111M22.2, ZNF774, MPLKIP, COL28A1, TEX9, KRT18P58,
SLC28A2, TVP23A, MAPKAPK5, ZNF780B, DRC8, PCYT1B, MEFV, GMEB1, B3GAT1, ATF7IP2, ACTR3B, FAM133B, NAIP, LINC02210, RP11-586D19.1, ACSM2A, HERC2P8, HERC2P5, MGA, DMAC2L, ST8SIA5, C2orf92, TRIM73, ELMO1, ESCO1,
C4BPB, KLB, ZNF876P, GTF2H2, C12orf76, AP3B2, ZNF280D, MTFMT, BMS1P1, NOL9, SAYSD1, ANKRD10, PHC3, WDR17, KLRD1, ABI2, PCDH11X, ZNF107, SPN, PDCD6IPP2, RORB, ZNF594, LY9, MOBP, NPHP1,
TTC14, TMC2, ZNF430, ZNF766, F2RL3, INPP5B, FAM47E, PPM1K, ANKRD20A3P, RABGAP1L, LHFPL5, CFAP92, DNAJC16, BMS1P8, ORC4, NOPCHAP1, KHDC4, ZC3H12B, OPHN1, ATRX, DZANK1, RP11-153M7.3, FTO, ZNF557, ZNF678,
ASB18, TMEM116, ZNF26, A1BG, GNG4, SLC36A2, CTD-2521M24.4, CFAP97D1, DACT3, UBR2, TRIM52, DCAF16, TMEM266, ZNF254, CYP1A2, GLIPR1L2, DCP2, CRYZL1, RP11-9J18.1, DPY19L1P1, PPIP5K2, PLEKHD1, CRACR2A, ZNF292, SLC19A3,
SHROOM4, POC1B, ANKLE1, NCMAP, TCF23, ATP1A4, IL12RB1, ABHD1, HAMP, POGZ, N4BP2, PTGES3L, ZNF445, DGKB, MGAT4C, ZNF480, AHI1, SRD5A1P1, XRCC2, CAPS, TSLIG3C, SPMIP5, PSMG4, DLEU1, WNK3
